Organism: Rattus norvegicus
Source: Rat Genome Database, Mammalian Phenotype annotations

Genes whose perturbation gives this phenotype (3):
- Ahr (aryl hydrocarbon receptor): PMID:23859880
- Dnd1 (DND microRNA-mediated repression inhibitor 1): PMID:22655094
- Esr2 (estrogen receptor 2): PMID:28520870; PMID:29580824

Phenotype: decreased ovary weight
reduction in the average weight of the female reproductive gland containing the germ cells
Identifier: MP:0004856
Synonyms: reduced ovary weight
Parent terms: is a small ovary; is a abnormal ovary weight
